Gene list: PMC10311050-mmc2.pdf-65-NFIB NFIB
Species: Homo sapiens
Database: Enrichr library Rummagene transcription factors
Study: PMC10311050
Set type: gene sets mined from supplementary tables of open-access papers
Resource: https://rummagene.com/

Genes (79):
- ACY1 (aminoacylase 1)
- ADAMTSL2 (ADAMTS like 2)
- AKNAD1 (AKNA domain containing 1)
- ALK (ALK receptor tyrosine kinase)
- ARL4D (ARF like GTPase 4D)
- ARVCF (ARVCF delta catenin family member)
- ASCL1 (achaete-scute family bHLH transcription factor 1)
- ATOH8 (atonal bHLH transcription factor 8)
- ATP5F1D (ATP synthase F1 subunit delta)
- BICD1 (BICD cargo adaptor 1)
- BMP7 (bone morphogenetic protein 7)
- CDC25B (cell division cycle 25B)
- CDC42EP4 (CDC42 effector protein 4)
- CHD2 (chromodomain helicase DNA binding protein 2)
- CHD7 (chromodomain helicase DNA binding protein 7)
- CXXC5 (CXXC finger protein 5)
- DCLK1 (doublecortin like kinase 1)
- DLGAP1 (DLG associated protein 1)
- DNAJB12 (DnaJ heat shock protein family (Hsp40) member B12)
- DOK2 (docking protein 2)
- E2F1 (E2F transcription factor 1)
- ELAVL4 (ELAV like RNA binding protein 4)
- EPHA7 (EPH receptor A7)
- EYA4 (EYA transcriptional coactivator and phosphatase 4)
- FAIM2 (Fas apoptotic inhibitory molecule 2)
- FAM167A (family with sequence similarity 167 member A)
- FIGN (fidgetin, microtubule severing factor)
- GFRA2 (GDNF family receptor alpha 2)
- H2BC13 (H2B clustered histone 13)
- HDGF (heparin binding growth factor)
- HEXIM1 (HEXIM P-TEFb complex subunit 1)
- HSP90AB1 (heat shock protein 90 alpha family class B member 1)
- HSP90AB3P (heat shock protein 90 alpha family class B member 3, pseudogene)
- IRF2BPL (interferon regulatory factor 2 binding protein like)
- KIF26A (kinesin family member 26A)
- KLF7 (KLF transcription factor 7)
- LYN (LYN proto-oncogene, Src family tyrosine kinase)
- MAB21L2 (mab-21 like 2)
- MAZ (MYC associated zinc finger protein)
- MGST2 (microsomal glutathione S-transferase 2)
- MMD (monocyte to macrophage differentiation associated)
- MTUS1 (microtubule associated scaffold protein 1)
- MYO18A (myosin XVIIIA)
- NACC2 (NACC family member 2)
- NDRG4 (NDRG family member 4)
- NFIB (nuclear factor I B)
- NRIP1 (nuclear receptor interacting protein 1)
- NXPH1 (neurexophilin 1)
- PIP5KL1 (phosphatidylinositol-4-phosphate 5-kinase like 1)
- PNPLA2 (patatin like domain 2, triacylglycerol lipase)
- PPIF (peptidylprolyl isomerase F)
- PPP1R9B (protein phosphatase 1 regulatory subunit 9B)
- PRMT3 (protein arginine methyltransferase 3)
- PTMA (prothymosin alpha)
- RHOU (ras homolog family member U)
- RIMBP2 (RIMS binding protein 2)
- RNF182 (ring finger protein 182)
- RPA3 (replication protein A3)
- RSPRY1 (ring finger and SPRY domain containing 1)
- SATB1 (SATB homeobox 1)
- SKIDA1 (SKI/DACH domain containing 1)
- SMIM20 (small integral membrane protein 20)
- SPSB4 (splA/ryanodine receptor domain and SOCS box containing 4)
- SULF2 (sulfatase 2)
- SYT1 (synaptotagmin 1)
- SYTL3 (synaptotagmin like 3)
- TCF4 (transcription factor 4)
- TEAD1 (TEA domain transcription factor 1)
- TESC (tescalcin)
- TOB1 (transducer of ERBB2, 1)
- TUBA1C (tubulin alpha 1c)
- TWIST1 (twist family bHLH transcription factor 1)
- VAV2 (vav guanine nucleotide exchange factor 2)
- VEGFD (vascular endothelial growth factor D)
- VWF (von Willebrand factor)
- ZMYND8 (zinc finger MYND-type containing 8)
- ZNF598 (zinc finger protein 598, E3 ubiquitin ligase)
- ZNF608 (zinc finger protein 608)
- ZNF804A (zinc finger protein 804A)
